Gene list: Hypertensive Encephalopathy
Species: Homo sapiens
Database: Harmonizome dataset CTD Gene-Disease Associations
Link: http://ctdbase.org/detail.go?type=disease&acc=MESH:D020343
Set type: disease
Association: gene-disease associations by manual literature curation
Measurement: association by literature curation

Genes (13):
- GSK3B (glycogen synthase kinase 3 beta)
- ADRB1 (adrenoceptor beta 1)
- TGFB2 (transforming growth factor beta 2)
- FOS (Fos proto-oncogene, AP-1 transcription factor subunit)
- UGT1A1 (UDP glucuronosyltransferase family 1 member A1)
- CYP2C9 (cytochrome P450 family 2 subfamily C member 9)
- JUN (Jun proto-oncogene, AP-1 transcription factor subunit)
- INSR (insulin receptor)
- GNAS (GNAS complex locus)
- NR3C1 (nuclear receptor subfamily 3 group C member 1)
- CASP2 (caspase 2)
- ITGB1 (integrin subunit beta 1)
- GH1 (growth hormone 1)
